Relations of Homo sapiens MIXL1 in curated interaction databases, through Pathway Commons

MIXL1 interacts with TBXT (IntAct) [PMID 22164283].